# ceramide translocation

Organism: Homo sapiens
Source: Gene Ontology annotations
Aspect: biological process
Evidence codes: IBA biological aspect of ancestor; IDA direct assay

The movement of a ceramide molecule from one leaflet of a membrane bilayer to the opposite leaflet.

Genes annotated directly (2):
- ABCA2 (ATP binding cassette subfamily A member 2): involved in, IDA (occurs in neuron; part of negative regulation of sphingolipid biosynthetic process; part of negative regulation of phospholipid biosynthetic process) PMID:24201375
- ABCB1 (ATP binding cassette subfamily B member 1): involved in, IDA PMID:8898203; IBA

Shown not to apply (1):
- ABCB4 (ATP binding cassette subfamily B member 4): involved in, IDA PMID:8898203

Identifier: GO:0099040
Parent terms: is a ceramide transport; is a sphingolipid translocation
